Organism: Mus musculus
Source: Enrichr library MGI Mammalian Phenotype 2017
Set type: genes associated with a phenotype

Genes (11):
- Acan (aggrecan)
- Ccn2 (cellular communication network factor 2)
- Ccp110 (centriolar coiled coil protein 110)
- Cisd2 (CDGSH iron sulfur domain 2)
- Fgf18 (fibroblast growth factor 18)
- Fgfr3 (fibroblast growth factor receptor 3)
- Fgfrl1 (fibroblast growth factor receptor-like 1)
- Itpk1 (inositol 1,3,4-triphosphate 5/6 kinase)
- Atr (ataxia telangiectasia and Rad3 related)
- Pthlh (parathyroid hormone-like peptide)
- Ripply2 (ripply transcriptional repressor 2)

Set: MP:0004734 small thoracic cavity
